Organism: Mus musculus
Source: Enrichr library Allen Brain Atlas 10x scRNA 2021
Set type: marker genes of a cell type
Resource: https://portal.brain-map.org/

Up-regulated or higher (67):
1500009L16Rik, 4921511C10Rik, 4930467D21Rik, Abca8b, Abl2, Ak4, Akap13, Arhgef25, Arid4a, Arl14ep, Armh4, Bcl9, Bok, Ccnd2, Cep85l, Chd4, Chrna7, Clip4, Cpne2, Cpne6, Crppa, Crtc1, Ctla4, Daam1, Dcaf12l1,
Eef1b2, Eny2, Fam13c, Fbxo36, Fgfr1, Frmpd3, Gask1b, Glt8d1, Gm32647, Gm44511, Gnai2, Hat1, Irak1, Kdm5b, Lrp8, Macroh2a1, Mettl23, Myo1b, Nck2, Ndn, Nexmif, Palmd, Pgap1, Pnck, Ppp1r13b,
Ppp2r3a, Prmt2, Prxl2b, Ralgps2, Rbm4b, Rnf182, Rpp21, Rps15a, Sh3d19, Sh3gl3, Shc2, Sipa1l3, Ssr3, Thap3, Thsd4, Trpc7, Trps1

Down-regulated or lower (23):
- 1700025G04Rik (RIKEN cDNA 1700025G04 gene)
- Adcy1 (adenylate cyclase 1)
- Asic2 (acid-sensing ion channel 2)
- Atp2b2 (ATPase, Ca++ transporting, plasma membrane 2)
- Dtna (dystrobrevin alpha)
- Dync1i1 (dynein cytoplasmic 1 intermediate chain 1)
- Efhd2 (EF hand domain containing 2)
- Epha5 (Eph receptor A5)
- Gabra1 (gamma-aminobutyric acid type A receptor subunit alpha 1)
- Hecw2 (HECT, C2 and WW domain containing E3 ubiquitin protein ligase 2)
- Kcnj3 (potassium inwardly-rectifying channel, subfamily J, member 3)
- Mxi1 (MAX interactor 1, dimerization protein)
- Ncam2 (neural cell adhesion molecule 2)
- Nedd4l (neural precursor cell expressed, developmentally down-regulated gene 4-like)
- Prickle1 (prickle planar cell polarity protein 1)
- Rbfox3 (RNA binding protein, fox-1 homolog (C. elegans) 3)
- Rph3a (rabphilin 3A)
- Slc24a2 (solute carrier family 24 (sodium/potassium/calcium exchanger), member 2)
- Sox5 (SRY (sex determining region Y)-box 5)
- Spred1 (sprouty protein with EVH-1 domain 1, related sequence)
- Stmn1 (stathmin 1)
- Stxbp5l (syntaxin binding protein 5-like)
- Tspan5 (tetraspanin 5)

Gene list: Mouse 291 CA3
